Organism: Danio rerio
Source: Alliance of Genome Resources disease annotations
Evidence codes: IEA electronic annotation

Associated genes (1):
- jak3 (Janus kinase 3 (a protein tyrosine kinase, leukocyte)): implicated via orthology, IEA based on JAK3 (Hsa)

Disease: T-cell prolymphocytic leukemia
A prolymphocytic leukemia that is characterized by the proliferation of small to medium sized prolymphocytes with a mature T-cell phenotype, involving the blood, bone marrow, lymph nodes, liver, spleen, and skin.
Identifier: DOID:0081042
Synonyms: chronic T-lymphocytic leukemia; Prolymphocytic leukemia, T-cell type; T-cell chronic leukemia; T-cell chronic lymphocytic leukemia; T-Cell Prolymphocytic Leukemias; T-Cell Prolymphocytic Leukemia, Somatic
Parent terms: is a prolymphocytic leukemia; is a T-cell acute lymphoblastic leukemia
